Organism: Homo sapiens
Source: Probes & Drugs

Targets (8):
- HTR1A (5-hydroxytryptamine receptor 1A): cellular pActivity 7.22
- HTR2A (5-hydroxytryptamine receptor 2A): cellular pActivity 5.88
- HTR2B (5-hydroxytryptamine receptor 2B): cellular pActivity 7.3
- HTR2C (5-hydroxytryptamine receptor 2C): cellular pActivity 5.26
- HTR7 (5-hydroxytryptamine receptor 7): cellular pActivity 5.8
- OPRD1 (opioid receptor delta 1): biochemical pActivity 5.1
- OPRK1 (opioid receptor kappa 1): biochemical pActivity 5.25
- OPRM1 (opioid receptor mu 1): biochemical pActivity 5.69; cellular pActivity 6.14

Compound: Speciogynine
